microRNA set: response to stilbenoid
Species: Mus musculus
Database: miEAA, miRPathDB GO Biological process mature

microRNAs (20):
mmu-miR-467h, mmu-miR-463-3p, mmu-miR-206-3p, mmu-miR-292a-3p, mmu-miR-301a-3p, mmu-miR-467e-5p, mmu-miR-721, mmu-miR-130a-3p, mmu-miR-679-3p, mmu-miR-130b-3p, mmu-miR-467b-5p, mmu-miR-1931, mmu-miR-151-3p, mmu-miR-325-3p, mmu-miR-467d-5p, mmu-miR-467a-5p, mmu-miR-290a-3p, mmu-miR-378b, mmu-miR-467c-5p, mmu-miR-1a-3p
